Organism: Homo sapiens
Source: Harmonizome dataset GeneRIF Biological Term Annotations
Set type: biological term
Association: gene-biological term associations from literature-supported statements describing functions of genes
Measurement: association by literature curation

Genes (18):
- GLP1R (glucagon like peptide 1 receptor)
- GYS2 (glycogen synthase 2)
- EPO (erythropoietin)
- TNF (tumor necrosis factor)
- HNF4A (hepatocyte nuclear factor 4 alpha)
- INSR (insulin receptor)
- CYP2C9 (cytochrome P450 family 2 subfamily C member 9)
- GCG (glucagon)
- ADRA2A (adrenoceptor alpha 2A)
- ACE (angiotensin I converting enzyme)
- AVP (arginine vasopressin)
- KCNJ11 (potassium inwardly rectifying channel subfamily J member 11)
- NPY (neuropeptide Y)
- AGTR2 (angiotensin II receptor type 2)
- PPY (pancreatic polypeptide)
- GCK (glucokinase)
- HADH (hydroxyacyl-CoA dehydrogenase)
- ABCC8 (ATP binding cassette subfamily C member 8)

Set: hypoglycaemia
